# GO0050910 detection of mechanical stimulus involved in sensory perception of sound

Organism: Mus musculus
Source: miEAA, miRWalk GO mature

microRNAs (19):
- mmu-miR-494-3p
- mmu-miR-134-5p
- mmu-miR-19b-3p
- mmu-miR-221-3p
- mmu-miR-301b-3p
- mmu-let-7b-5p
- mmu-miR-149-5p
- mmu-miR-709
- mmu-miR-449a-5p
- mmu-miR-190a-5p
- mmu-miR-136-5p
- mmu-miR-324-3p
- mmu-let-7c-5p
- mmu-miR-15a-5p
- mmu-miR-222-3p
- mmu-miR-181a-5p
- mmu-miR-223-3p
- mmu-miR-7b-5p
- mmu-miR-451a
